# lipopolysaccharide transport

Organism: Bos taurus
Source: Gene Ontology annotations
Aspect: biological process
Evidence codes: IEA electronic annotation

The directed movement of lipopolysaccharides into, out of or within a cell, or between cells, by means of some agent such as a transporter or pore. A lipopolysaccharide is any of a group of related, structurally complex components of the outer membrane of Gram-negative bacteria. Lipopolysaccharides consist three covalently linked regions, lipid A, core oligosaccharide, and an O side chain. Lipid A is responsible for the toxicity of the lipopolysaccharide.

Genes annotated directly (2):
- LBP (lipopolysaccharide binding protein): involved in, IEA
- SCARB1 (scavenger receptor class B member 1): involved in, IEA

Identifier: GO:0015920
Synonyms: LPS transport
Parent terms: is a lipid transport; is a carbohydrate derivative transport
